Organism: Homo sapiens
Source: Harmonizome dataset CTD Gene-Chemical Interactions
Set type: chemical
Association: gene-chemical associations by manual literature curation
Measurement: association by literature curation

Genes (10):
- ABCA1 (ATP binding cassette subfamily A member 1)
- ABCG1 (ATP binding cassette subfamily G member 1)
- ADORA2A (adenosine A2a receptor)
- ADORA2B (adenosine A2b receptor)
- CASP7 (caspase 7)
- CYP27A1 (cytochrome P450 family 27 subfamily A member 1)
- NR1H3 (nuclear receptor subfamily 1 group H member 3)
- PARP1 (poly(ADP-ribose) polymerase 1)
- TNF (tumor necrosis factor)
- TP53 (tumor protein p53)

Set: ZM 241385
Link: http://ctdbase.org/detail.go?type=chem&acc=C097270
